# SP in ventrolateral prefrontal cortex

Organism: Homo sapiens
Source: Harmonizome dataset Allen Brain Atlas Prenatal Human Brain Tissue Gene Expression Profiles
Set type: tissue
Association: gene-tissue associations by differential expression of gene across tissues
Measurement: gene expression by microarray

High expression (535):
LRRC4, PVRIG, LOC100132147, OR2M1P, FAM90A1, ZNF506, HTR1A, HCRTR2, FAM90A12, CTNND2, PDE8B, PIK3IP1, LOC283788, CARD10, ZMYND8, ITPK1, OR6T1, FAM184A, DHX34, TBX21, TRMT9B, FAM221B, LSM11, PHACTR3, DGKI,
GC, DUSP28, TMEM178A, HAS3, DAP, MGC12916, TAF6, EXOSC6, INSR, CHD8, GALNT8, TECPR2, KHDRBS3, CHERP, YPEL2, MRGPRX4, TMEM192, GATAD2B, ST18, TTF1, MFHAS1, GRIK3, CCDC62, NDRG1, GRIN1,
SACK1B, TOX, CPVL, WNT9B, R3HDML, PHKA2, MARCHF3, NUAK1, DNM3, IRF2BP2, OR5D14, ANKRD34A, CDK9, SPOP, RCAN1, ADTRP, PPP1R9B, SYN3, ZNF221, SATB1, IAPP, EGFEM1P, BACE2, LACTBL1, APC2,
CYP26A1, NMNAT3, TEX10, ZNF883, SPNS2, MAP2K5, C4orf50, NR4A2, LOC100287590, PPARD, GADL1, SLITRK1, DAXX, NRCAM, FANCE, RBPJP6, SMARCA2, CACNG3, ACTA1, C5orf47, DIP2A, FHDC1, FAM171A1, CLCN1, POU5F1,
IKBKG, DNM1P46, SIPA1L1, LZTS1, USP6NL, ARIH2, ARIH1, OR52W1, RBPJ, TAS2R41, LPIN2, UBAP2L, SEMA4C, PBRM1, C1orf220, FLJ30901, CNIH3, P2RY11, PTPRU, TP53I11, ASTN2, PIK3C2B, LBP, KAT6B, PNPLA1,
TBC1D27P, ADAMTS14, MYO9A, LCN9, ARHGEF11, KAZN, NR2F2-AS1, CHPT1, PPP1R1B, SIK2, KRTAP10-5, PLEKHA5, OR6N2, ZMYND15, C8orf34, ZNF3, AFTPH, HSPA12A, MGAT1, BRPF3, CACNG7, TMEM44, KRT38, ZBED4, MACROD2,
ZNRF4, SOCS7, SDK1, TRIL, CLRN2, IQCF3, MAGEB1, METTL24, CTTNBP2, HCRTR1, ZNF8, CACNA1S, PLCL2, SLC30A4, PLCXD1, LOC100129616, LRRFIP2, TCL1B, ITGB3, FRG2C, COQ8A, DSCAM, TSPAN5, CYP2B6, CSGALNACT1,
TNS2, TLE4, KCTD12, RBFOX1, MCTS1, CNTNAP3P2, GRK3, URGCP, KLRG1, GRAMD2A, C4orf46, KRTAP3-2, TNIK, GARNL3, RLIM, FRMPD3, KHDC4, FAM217B, TTTY7, EIF4G3, NAV2, ADAT2, HS3ST4, FBXW7, POU6F1,
B3GAT1, CDH22, LY6G5B, PHACTR1, KRABD2, BAHD1, CLLU1, COX19, ZZEF1, ZNF689, FGF18, HIVEP1, RTL6, NXPH3, ZNF585A, ITGA3, MYT1L, CCDC169, UBXN7, GRHL2, BRINP2, SPDYC, SETD1B, GPR139, RGS6,
FARP1, FBXO31, DKK1, TMEM74, GALNT17, KRT33B, COMMD2, ANK3, MTPAP, GRID1, BCAS3, CRYM, FAM120B, KRTAP13-1, SAFB, BRD3, RERE, CLINT1, SDE2, VASH2, TMPRSS13, POMK, CLSTN2, AKAP7, VANGL2,
RBM6, KRT1, BCL9L, SUSD6, NIN, LDAF1, PLLP, SLC23A2, PCDHGB1, CCR2, TBP, ABI3BP, FZD4, ARMH4, TTTY6B, CNOT4, BICRAL, CLCN4, CYP4B1, DNAJC17, LMO3, PKLR, RBFOX3, SNX20, XPR1,
SLC31A2, TRGV5, BICD2, LNX1, LARP4B, PARP16, ARG1, BRD4, CIDEA, RIOX1, TRIM68, ZFYVE9, ZNF319, LINC01599, HBEGF, WASF1, PTGS2, LMO7, PTCH2, LOC388692, SPSB1, PP12613, PCLO, TMEM8B, PRICKLE1,
TERF2, ZNF33A, LRCH1, TRIR, NELFA, INE1, DEPDC5, SUGP2, RGMA, DPF3, HMX1, WIPI2, SNAP47, CACTIN, CARMIL1, BAIAP2, ZNF770, CBS, IPCEF1, CHTF8, LEO1, POU2AF2, DTX1, MLIP, GCG,
SEPTIN3, ANKRD11, MICAL2, ALOX12P2, ADRA2A, PCYOX1L, LINC01556, LOC100130507, NAV1, TOP3A, SEPTIN12, LINC01011, PPRC1, ZCCHC14, C3orf62, GALNT14, SNHG17, IRF2BPL, MZF1, ATXN2L, GID8, TRIM3, MS4A1, ASH1L, SOX5,
USP32P1, NOL4L, UBXN2B, ZNF721, CLDN16, DSCAML1, SRPK1, RNF185, PGLYRP1, PXT1, LOC646670, PDCD2L, MANBA, BICD1, ZNF385D, UBE2Q1, FOXE3, BUD31, SMG1, FAT4, TFRC, AXIN1, SCAPER, PRICKLE2, WBP11,
FGF10, GAPT, FSTL3, C20orf203, ACCSL, TMEM174, AHDC1, WBP1L, ZNF585B, RNF112, RS1, PRKACG, TMEM108, TMEM184B, GPR142, IZUMO1R, CLVS1, SEMA7A, CTLA4, NINL, SLC35F2, SLIT1, ATP2C2, ZNF134, EIF2AK1,
KRTAP2-3, SHLD2, TSHZ3, MIR100HG, OPHN1, GABPB1-IT1, BTN2A1, SEZ6, ARL17A, LINC00265, EIF3B, GPR37, EFCAB5, TUT4, HS3ST3B1, CHST1, GUCY1A2, AFF3, NKX2-6, MGC27345, PAPOLG, MARK3, MAU2, DOCK4, GNG7,
PRRC2B, ZNF609, OR56B1, CCNA1, SOHLH2, SCARB1, TEX35, PDZD2, ZNF589, EFNA1, SIRT4, PPIEL, EPB41L4A-AS1, DRD1, SULF1, ZNF251, FKBP5, USP30-AS1, UBQLN4, SYT6, RPL7L1, PBX1, RP9, PIK3CB, KRT5,
BCL11A, MAGI2, DOCK9, DHX8, CTSE, ZDHHC17, STT3B, KRT39, TMEM63C, PRPF6, WBP11P1, FOXO3, ATG16L1, CTCF, CFHR4, ITSN1, FIRRE, ZNF318, LOC155060, FAM181B, SEC16A, ADCY2, SLC29A4P1, EXTL3, KDM2A,
TRIM33, TSLP, METTL16, USP21, EFNA5, SH2B2, OR51D1, SLC17A8, NLGN2, SPIRE2, ANKRD50, PPP2R2D, SGCA, CNNM1, PA2G4, IGFL2, SIMC1, GOLGA2P5, POGK, PPME1, KCNQ5, LATS1, ATF6B, OSBPL2, DFFB,
LTK, FOXK1, RNF152, IP6K3, CDH1, TRIM50, SYT1, CTDSPL, ELFN2, NEAT1, KDM2B, BASP1-AS1, PBX4, NPIPB15, GGA3, ZNF532, CKAP4, KCNAB1, TG, EML1, SLC39A4, DEFB128, FNDC8, UPF1, GAREM1,
ZNF534, KDM5B, TAF5L, AMIGO3, MBD1, OR8K1, ABCD1, NFIB, AQP7, DPYSL5

Low expression (329):
GRAMD1C, FAM91A1, SLC60A2, LAMTOR5, DTWD2, MIPOL1, KITLG, TMCC3, GEMIN6, SRPX, RMDN1, NDUFB2, C21orf91, DEUP1, ERGIC1, MAPK4, TBC1D8B, ST20, RIOX2, SLC16A10, MTM1, RAVER2, FBXL4, TCFL5, SPTLC3,
GLIS3, DYRK4, STAT4, MRPS14, MCTP2, RBAKDN, LOC731157, RPP38, ATP8B4, TSPAN11, SPA17, FUBP3, STARD6, ADIRF, MRPL17, RDH10, GMFB, CLDN11, FLJ42393, DNAJC15, LOC124685, CYTL1, ETFB, TNIP2, ALG13,
TMTC1, TRIM5, GLYATL1, MEI1, CYP4V2, PRXL2C, STX11, PRDX5, MTMR11, CHRNA3, RBX1, HSD3B7, C22orf39, SLC67A2, TNFRSF10B, HHATL, CABCOCO1, SUMF1, FABP1, OAZ3, RSAD2, SETD9, LINC00977, UQCC5, SNRNP25,
IL33, POMGNT1, TNFRSF13C, NEK6, PIGB, NACC2, CMBL, ATP6V1E2, INTS6L, NDUFB7, CCDC18, MYL6, COX16, ELL3, LDAH, BBIP1, NTSR2, C1orf53, FBXL8, SOX9-AS1, ZNF630, ANLN, COX7C, COG6, PCDHGA5,
BLOC1S1, SYNE3, USP16, NDUFA13, MMRN1, ESYT1, PTPN13, SLC46A2, GABRQ, MRPL47, CLEC18A, COPS8, ENKUR, ALG1L1P, SANBR, DIO3OS, TRIM48, TMEM126B, OGN, COX7B, MRPL46, GALK1, SNTA1, CEP83-DT, LOC100132831,
LOC100240735, BANK1, CD55, TNN, MME, MAN1A1, LIFR, ANO5, WFDC3, LOC653653, DIPK2A, LTO1, DLEU1, IDE, LOC401021, WWC2-AS2, KIRREL2, ENPP6, TRIM6, LOC100129935, LRRC8E, PGAM2, CPNE9, FIS1, RLN2,
CRTAP, MFN2, SORD, RNF167, CFAP119, TRPV4, MROH3P, RBM41, SHC1, RHOQ, FAM120C, TMEM267, GPR65, HPR, ATP5ME, EPHX1, NOD1, ABCA13, KDM1B, SERINC5, TTPA, HDX, SNX24, TIMM8B, EEF1E1,
FLVCR2, SLC7A11, CD69, OXR1, LONRF3, DNAL1, MAPK10, MAN1A2, HSPE1, MYCBP, TYMSOS, POLD4, PLP1, FABP4, RPN1, BDNF-AS, IFI27L1, FOXN3-AS1, LRRIQ1, LOC100268168, TAS2R30, UBE2NL, TAF1B, SDC2, BCL2A1,
LOC646050, SNORD14E, IRF6, AGPAT2, MBNL1, GYG2, HES5, MSH3, ATP6V1G1, GRHL3, CIMIP2B, LRRC70, TGDS, VAMP1, MRPL23, FAM227B, TRIM51EP, ATPSCKMT, ITGA4, DNAJB11, MRPL36, TC2N, SCO1, LOC730098, CKLF,
SNAI3, NDNF, SARDH, CDK2, HSPE1P7, APOC1, NCAM2, CEP44, UQCRQ, HERC6, TCEAL9, SIDT2, COPS9, TRIM56, OLFM4, DNAJA1, ARHGAP42, NDUFA9, PTPRQ, HSFY1, NWD1, NOG, SLC9B1P1, KCNA10, GJA1,
LOC100288798, NDUFB3, CCDC39, CCDC102B, TP53TG1, DMRT1, ETFA, SMC5, FAH, KIAA1210, DSG2, MID1IP1, LINC01191, ARHGAP22, NAXE, CD63, REEP4, MRPL15, KCTD19, TMEM272, PLOD2, LIN52, ARHGAP24, SDSL, LOC727983,
MRPL27, FPGT, STK38L, CCT6B, NUDT16, MRPS15, ATP10D, ZMYND12, TCF19, PASD1, LINC01341, DDIT4L, PABPC5, LAIR1, GSG1, TGFBR1, FN3K, IMMP1L, ARHGAP11A, IAH1, PRTG, SALL3, GPC4, TIGD4, RAB36,
CUEDC1, HLA-A, CCDC25, STK3, RPGR, NLGN4Y, OTX2, FHAD1, EMC2, BCL2L2, DEXI, FAHD2B, CNR1, UBL5, FYCO1, SMIM30, CFAP43, RBBP5, H4C3, HMGN5, GPR108, GADD45GIP1, PABIR2, METAP1D, CIMIP5,
EMG1, SLC12A4, PARD3B, ETFDH
